Organism: Mus musculus
Source: miEAA, NPInter mature

microRNAs (3):
- mmu-miR-708-5p
- mmu-miR-28a-5p
- mmu-miR-423-3p

microRNA set: NONMMUG031093
